microRNA set: TRNP1
Species: Homo sapiens
Database: miEAA, NPInter mature

microRNAs (3):
hsa-miR-28-3p, hsa-miR-3139, hsa-miR-708-3p
